Gene list: H3K27ac_skeletal muscle myoblast_hg19_1
Species: Homo sapiens
Database: Harmonizome dataset ENCODE Histone Modification Site Profiles
Set type: histone modification site profile
Association: gene-histone modification site profile associations by modification of histone near gene in cell line
Measurement: histone DNA-binding by ChIP-seq

Genes (2162):
ADAMTSL4, ALG1, COPZ1, CCDC87, ARIH1, CCNH, C3orf52, CABLES1, CYP20A1, CCP110, DAAM1, CHD3, CHEK2, HDIP1, CNOT2, ATRX, BCKDK, CCDC174, ATF5, BBS7, COMMD6, BOD1, COPG1, COPS7A, CSNK1G3,
AP4B1, ADHFE1, CTSA, C1orf56, CENPQ, CNBP, BCL2A1, CXXC1, ABCF2, ARSG, CSTF2, BICC1, ARRB2, BTN2A1, ADGRA3, COMT, DMAC2L, CCDC169-SOHLH2, ATP6V0E1, CHORDC1, REX1BD, CD59, BRD3, ATRN, C6orf118,
CHCHD1, CALR, AGAP1, AKAP11, CTSL, CCSAP, COPS7B, CDK5R1, CCT6A3P, C14orf93, CWC25, BPHL, CRNDE, NAXE, BCL7C, ABHD5, CDK5RAP3, BLVRB, CCDC146, CCAR2, ADAMTSL5, CERS5, NAXD, CTNNBL1, C6orf52,
LINC02872, ATG4B, BRD9, ARMH3, ACER3, CAP2, ARHGAP12, CUTC, ABLIM2, CEP68, CTPS1, ARID3B, ADGRA2, BOK, C12orf43, ATP13A2, ALG3, CEP350, C1orf50, AGO4, AKTIP, C16orf46, ABCC10, CLTC, CIB2,
ABHD14A, BLOC1S2, ACYP2, CDPF1, ALCAM, ARF6, BAG2, ANKFY1, ASAP3, ACADVL, ATF2, ABLIM1, CKAP2L, ANAPC4, CKAP2, ATP5F1B, BOD1L1, BICDL3P, ASPM, ARSD, ASB8, ATP9B, CEBPB, BMS1, CPNE1,
LINC02909, CHN1, CHKA, CDK1, APPL2, CRY2, CENPB, C12orf75, ARHGEF26, ANKRD46, CTU2, ADAM10, C21orf58, ALPK1, CTSC, BMAL1, AK5, ARRDC3, AIRIM, AGPS, CHTF18, CWC22, CSNK1A1, ACTR1A, BTBD19,
CLPX, ALKBH6, COQ10A, CDIN1, BLOC1S6, CREB5, CYB561A3, COQ3, CALCOCO2, CHTOP, C1GALT1, LINC02693, BCRP2, ADK, CYB5B, ARF3, CCDC50, COPS2, AGO1, ASXL1, ANXA4, ARMCX4, CASP2, ATP2B3, SPACA9,
ATR, ARF5, SLF1, CCDC112, STMP1, CLK1, ABTB1, ARSJ, DANCR, ACTL10, BBS12, CYBC1, CBX1, ACAA2, CCDC163, ABRACL, CPAP, CDCA3, BEND3, COX18, BBS9, ASCC1, COPZ2, ARID2, PRXL2C,
C2orf69, CCSER2, COMMD10, ATXN3, ATG13, CDON, CEP85, ASF1A, BTG2, ALKBH3, BSCL2, CAAP1, ARHGEF1, CCT6B, ADORA3, CTSS, AP1M1, ASIC3, PRMT2IP, ALG2, CCDC32, CCT6A, ARSA, CKLF, C12orf71,
ASCC3, ANKRD2, ASH2L, C8orf44, TEDC2, C5orf22, ABCA7, ARL6IP5, CLDN16, INTS13, CNEP1R1, AMD1, CDH11, COQ8B, CLASP1, ATAD5, ADPRH, COG6, CAB39L, AKR1E2, FAM174C, CABIN1, APOM, CYB5A, CASQ2,
CYB561D1, ALKBH4, RPP38-DT, CDK9, CDKN2A, CDT1, COX8A, BIRC6, ARMC6, CYCS, ASPH, ATG101, BGLAP, ANKIB1, CDK19, CCDC14, B3GALT4, CCNB2, CYP39A1, CLEC16A, AQP11, BTF3, APOL2, ARGLU1, BAZ1A,
ARID4B, CWC27, CCDC93, COQ9, BTBD7, BRIX1, BTD, LTAP1, AGAP11, BRCA1, CCDC8, ATP8B2, CNPY2, CIAPIN1, CDC42SE2, ADSL, COX6C, AP1B1, ALOXE3, CTDNEP1, CCNL2, ATP6V0A1, AAAS, MTRES1, CEP120,
ATF6B, APRT, ASPSCR1, ADRB2, BRF1, BIRC3, ARID4A, C9orf40, CCT4, CHD9, CD160, ABCB7, CIPC, CYP51A1, CMTM3, CCDC40, ARHGAP26, CD68, PCOTH, ATIC, ADAM9, ACTL6A, ACAP2, CERCAM, COPS3,
AIF1L, CYREN, CCDC171, CCNB1, ASS1, ALDH7A1, COL7A1, CCDC167, BMI1, CEP192, AOPEP, AGO2, DCPH1, CPT2, CHI3L2, ANKRD54, FERRY3, CDK15, COMMD3-BMI1, CFDP1, CCDC85A, C18ORF21, CCDC121, CAMKMT, DAPK3,
NKAPD1, CNOT6L, ARHGAP24, CLSPN, CBLL1, ANKRD24, ACD, AZIN1, BCCIP, ATG14, ANGPT1, ATP8B3, ACIN1, CINP, B4GALT5, CIMIP6, ABI1, CCNC, ANAPC15, COX7C, ACLY, ARHGAP22, B3GNT8, CREBZF, ATP2B4,
ASPHD2, BET1L, CFAP184, APOL6, CNTLN, CDC42EP1, APMAP, CNNM3, ANKZF1, BIVM, CSGALNACT2, ADI1, BCAR1, BCKDHB, C9orf72, TRMO, CLP1, CLUH, CTSD, CD99L2, BROX, AGTPBP1, SHLD1, AMMECR1L, AGGF1,
FMC1, ASCC2, CCNJ, ALG10B, ASB7, C16orf86, BMAL2, HAPSTR1, ARG2, CCDC97, CEP170B, C15orf40, APEX2, CUL3, CDR2L, CARHSP1, ADARB1, BKGD, NOCT, CCNK, DNAI7, CUX1, CHAC2, BPTF, ABCE1,
ATG10, BLVRA, BRCC3, KNL1, BZW1, CELF1, CACNB1, CCDC77, CDK7, BRK1, APPL1, CCDC107, CISH, ARID1B, AK8, AMACR, COLGALT1, ATP5F1C, C16orf95, C11orf24, ANKAR, ARL4A, CCDC92, CEMIP, AAMDC,
CDC20, D2HGDH, AHI1, ATOX1, DACT1, ANKRD26, ANKMY2, CETN3, ANKRD52, CBR1, CEP55, CRISPLD2, ABI2, CRIP2, ATP6V0C, CTXN3, DGLUCY, CHML, CDC23, COX19, DAAM2, BBLN, CHKB, BOLA3-DT, COX5B,
ALG9, BBS5, CD164, C5orf15, AP3S2, BEX4, ATAD2, ARFIP1, C18orf32, AVPI1, CHRNG, ANKH, ACP1, COA5, BDNF-AS, C18orf54, AMT, AP3S1, CARS2, CBX3, ATP1A1-AS1, CHMP3, DAW1, CEP83, CUL2,
CLRN3, TSLIG2, C19orf12, ANG, C8G, ANKRD39, CDKL3, VPS50, APOOL, CSTPP1, CAPRIN2, ATPAF2, ATP6V0B, BMS1P4, CSDC2, AK7, CTDSPL, AKAP8, C9orf85, AHR, CD72, CARF, CDCA8, CNN2, CYSRT1,
AK1, CMTM2, C2CD5, CLN3, ARHGAP29, CFLAR-AS1, COL6A1, AGPAT1, CHAF1B, CARD8, BSN-DT, ATP6V1C1, CCPG1, BDP1, ATN1, ATG4C, ANKS6, CTNND1, RTRAF, BRMS1L, CGRRF1, ARPC4, ABLIM3, COMMD2, COL1A2,
CDS2, ARHGAP18, ARMC5, AUP1, ATP10A, ARAF, AMDHD2, ADIPOR2, ARHGEF39, BLMH, ARHGEF28, CRLS1, BCAP29, C1orf21, CCNG2, CEP76, AVL9, ADAR, ATP6V1G2, CBR4, CTTN, CPD, APOBEC2, CDCA5, CCT6A2P,
COL6A2, ARHGEF17, ALDOA, MIX23, CPPED1, ATAD3B, CENPW, ATP5ME, CD2AP, CCDC34, CD276, B3GNT1, CLK2, ATP5MC2, CUL1, BLOC1S4, CDC42BPB, BID, ARFGAP1, MYG1, AGO3, COMMD9, ARHGEF12, ARID3A, ANP32E,
ARHGAP1, CC2D2B, ARK2N, B3GNT2, BRAP, C20orf96, CKAP5, ANKRD16, BCL2L12, ATP1A4, CENPV, CCDC127, ARL2, CDC16, CFAP97, AHSA2P, ABHD17A, CMAS, CRTC1, ACTMAP, CBR3, RIMOC1, ACOX3, CDC26, ADA,
ANXA1, BRIP1, CRYZ, CASP8AP2, C6orf132, CHD7, ARHGEF10, CETN4P, CTBP1, TRAPPC14, COQ5, DARS2, ANKRD36B, ANAPC5, CCDC157, ARL15, ADM, CLDN12, ARFRP1, RLIG1, ABCA15P, AGAP3, MAPDA, ANXA6, ACOT8,
ANAPC7, CST6, AAK1, CBX3P2, AP5S1, POPDC1-AS1, CCDC117, ARL4C, DAPK1, CDK5RAP2, COG2, ACTR3C, CAMSAP1, ATXN7L2, ARF4, ARL16, RAB5IF, ACTR1B, AHCYL2, CPSF1, ADIRF, BOP1, ACP2, CHMP6, CDADC1,
CCNE2, CENATAC, CCT7, BACE2, ARL6IP1, CAND1, CTDSP1, ATF4, ATG2B, CCDC138, AKAP13, ATP5MJ, ACAD8, CHST2, CCM2, CMTM7, ALG6, ACAT2, VMA22, CREBL2, AXIN2, CERT1, SNHG28, BSN, CDC14A,
CENPM, C11orf65, AP2A2, ACACA, CREB3, CNST, CDC5L, CEPT1, CCDC28B, APOBEC3B, ABCB8, ASB16-AS1, ACMSD, AASDHPPT, CCS, CENPL, CCDC102A, ATF7, SELENOH, CHST12, CSK, CEP170, ATP10D, ABHD17B, BNIP3,
CYLD, AATF, NOPCHAP1, CATSPERE, CA5BP1, CWF19L2, ARL2BP, BTG3, ABCD4, ARHGEF6, CENPBD1P, CAMK2D, ADPRM, ARPP19, CNPPD1, AFTPH, CLIP1, CRACR2A, ASL, CDAN1, ANKRD13C, ATP11A, ACTA2, CHAC1, CLN6,
CNOT11, C15orf61, CCDC28A, CCT8, CXorf58, BCL6B, BTBD3, MTNAP1, BRD4, ACADSB, CPOX, ALAD, CUL9, AP1AR, PKD1L1-AS1, ANKRD10, COL6A4P1, ATF6, CCDC71L, CEP57, CDC6, AMZ2P1, CSTF1, AIFM1, CDK4,
C4orf33, CRIPT, ACVRL1, ADAMTS12, CD46, ALDH4A1, COPE, CARD19, CEP162, CAPRIN1, APAF1, CTNNA1, DALRD3, CENPA, ALKBH8, CCDC80, ALDH16A1, PHAF1, AVEN, ZFTA, CDK18, ARID5A, CD274, CTCF, CDK20,
ACSS2, CLOCK, CNIH4, C14orf132, CAMKK2, CRAT, FSAF1, TIMM29, CMIP, COQ8A, BTBD9, CLCF1, AGA, CDKN2AIP, BEND6, CPS1, CORO6, ADAM17, ACTRT3, ATP5F1A, APBA3, ABCD1, CDC37L1, MIA2, CCDC47,
CDK8, ZNG1B, C18orf63, ANGPTL2, ADAMTS1, ARPC1A, ATP1B3, BMP2K, CTNNBIP1, ANGPTL4, CEP78, CRELD2, C6orf89, C2CD2, ASAH1, ASAP1, CISD3, CCL26, ANKHD1-EIF4EBP3, YWHAH-AS1, BMPER, ADRA1B, CACUL1, CD82, BRWD3,
TMEM268, CAMLG, CDCA2, ATP5PD, CEBPD, COL5A2, CYB5R5, AHCTF1, CCDC18, ATP2A1, AK9, CLDN5, ARHGAP11B, AZIN2, CCDC24, CPED1, ALDH3A2, DAP, CCDC89, CARNMT1, AURKAIP1, CFAP52, CASK, CCDC15, CCDC150,
BOK-AS1, AMOTL1, ADAMTS9, ANKS3, BTF3L4, BCL2L2, BCO1, HROB, AGBL5, CHCHD7, ATXN2, CALR3, ANKRD49, CLEC2B, APBB1, CCT3, BAX, CORO7-PAM16, CDNF, AEN, ACTC1, COPB2, ARMCX6, ATXN1L, ATXN7,
CCNL1, CDC73, COPG2, AP3B1, COBL, CCDC134, ANKRD13A, ANKRD12, CENPH, COG1, CLBA1, BOLA3, CD302, C1orf35, CHMP5, CCN2, CYP2U1, CNKSR3, AGL, ALG10, DMAC2, CATSPER2P1, CMTM6, ARHGEF11, CTU1,
AP3D1, AMN1, COA1, AP1G1, BCAM, CATSPERD, EPCIP-AS1, ATP7B, ALG8, ATP13A1, CSTF3, ATP5PB, CLASRP, ZNF22-AS1, AKR1A1, C3orf18, C1orf53, ANKRD53, APOBEC3C, ARFGAP3, VXN, ACTR5, CSAD, COX6A1, ASIC4,
CORO1B, ANTXR2, ASNSD1, BMERB1, ALG12, C19orf53, ANGPTL5, CERS6, C1QTNF2, AASDH, CTBP1-DT, BLM, DORIP1, CIART, CCDC86, CTNS, CCNB1IP1, BCL7B, CLIC3, AMDHD1, COPS8, COG7, AAGAB, CSTF2T, ALKBH2,
ANKRD18B, ANKRD30BL, BORCS6, C5orf34, C1RL, CTDSPL2, C19orf73, ABCC1, CROT, COPS6, B9D2, CCDC141, CDC42SE1, B4GALT3, ALKBH1, ACBD5, C10orf88, NCBP3, AVPR2, CDCA7, AP2M1, CEP250, ARL3, CLCN2, COX17,
CIT, C20orf141, AGBL3, CRELD1, C11orf58, MISO1, C19orf25, CDK11B, CCDC85C, ASAH2B, ACTB, ARPC5, CCDC22, CYC1, CACNG1, COG5, CDK13, C1orf159, ALG13, ANAPC10, CDC27, BTN2A3P, ACY1, ADO, C1orf198,
AURKA, ACAA1, ACAD10, B2M, BIN3, B4GALT4, C21orf91, AQR, AKNAD1, CDK16, ABCA1, ARMH1, ACTR10, CASP6, ARHGAP11A, CHIC2, BBS2, CAPNS1, COIL, ANP32B, ARHGAP33, ARHGAP5-AS1, COL18A1, BRD8, CPQ,
CCDC152, ADAT2, ANO6, CENPU, CHKB-CPT1B, BBS1, ANKLE2, CAB39, ATE1, CLN5, ATP6V0D1, INTS11, CCDC43, CTIF, CLIP2, ADD1, CNNM4, AHSA1, BTBD8, CAPS2, CEP295, CETN2, APLP2, BUB3, CPA5,
CCDC142, AKR7A2, TWNK, BCL9L, CTNNAL1, COPS5, CKAP4, CNOT8, CDH4, ABCC5, CRTC2, CPEB4, CYP4V2, CCRL2, C2CD2L, CLCC1, CUEDC1, CYSTM1, AIP, CCDC38, COA7, COMMD4, ASB6, BCL2L13, CREG1,
SMIM29, ANXA11, ARL6IP4, ACAD11, ATXN7L3B, CSE1L, ANKRD11, CSRP2, CTH, CS, CPSF7, CAPN15, B3GNT9, AGTRAP, ABHD8, ATP5MF-PTCD1, ADAM23, CYBRD1, ARPIN, CDKL1, ARMC2, AXDND1, CBL, DAG1, ABL2,
CLIP4, CRKL, ABHD17C, COL5A3, ABHD14B, BET1, ATP8A1, ASNS, ABI3BP, FAAP24, CCDC137, ALPK3, ARHGEF40, MOSMO, BAG5, CDKAL1, ATP6V1B2, COX6B1, CEP104, CAMSAP2, CREBRF, CENPK, ATXN7L1, C4orf46, ABHD18,
ARL8B, CCDC88A, ARL13B, BUB1, ARMC8, BAK1, ARL10, CDC42, COL13A1, CNDP2, CYB5R4, APOA5, AFG3L2, ABHD3, ATOH7, BLOC1S5, ABCB10, SPINDOC, ADAT1, CLEC11A, ACAP3, ADORA1, CMAHP, CEBPG, AP4M1,
BCKDHA, COPRS, CMPK1, COX4I1, CHUK, BARD1, ATL3, ACOX1, BUD31, C1GALT1C1, ABCB6, BRPF1, CHMP2A, ANKRD42, ARHGAP19, ANKHD1, CALCRL, ARMCX1, CD151, CAV2, AAR2, RTL10, CHMP4B, ANO8, RMC1,
ADAMTS7, CCDC85B, ACSL3, BMPR2, CAT, RUSF1, QTGAL, BBOF1, ACOT9, ASB1, C19orf44, CNOT6, CSF1R, CREB3L4, ARID5B, ACADM, CCDC7, AFG3L1P, ATP5PO, BRWD1, CLDND2, C12orf57, CCBE1, BMPR1A, AGPAT3,
RIOX1, ASB3, AANAT, ABHD11, CNP, CSNK1G2, CFL1P1, CUL7, COL12A1, ACVR2A, CAPN5, ATG3, B3GLCT, CASP9, PIERCE1, AK2, BLZF1, CYB561D2, POPDC1, BCAS2, CXCL8, COX16, APH1B, SLIRP-OT1, AQP5,
ASAP2, ADGRF3, CHD1L, COX15, CEP44, CENPI, AMFR, ATP6AP2, ADORA2B, CBLN3, ACSF2, CHCHD5, GATD3, CAPN7, CCDC57, PEX39, MAIP1, AKR1B1, CUEDC2, CDC42EP4, ARIH2OS, ATP6V0A2, CECR3, KYAT3, CFAP68,
CHST10, ATP6V1H, ANKRD9, ANAPC16, BHLHE41, TOP6BL, ODR4, BSG, CENPN, COX7A2L, ALKBH7, MACIR, COX14, C1orf74, CBFA2T2, COX11, BAMBI, CYTH1, CHMP4A, CHCHD2, AZI2, CDC40, CGB8, ARHGEF10L, ZFTRAF1,
BPNT1, CHERP, COX7A1, CMSS1, ACOT2, CHMP1B, ALG5, ACTR3, CBFB, CENPS, ATM, ALPL, CERK, AUNIP, CRAMP1, ACTR6, CBX5, CXCL3, CREB3L1, COTL1, ATRAID, AGPAT4, COPB1, ATG9A, ARSL,
CNOT1, CHPF2, SVBP, CMC1, APP, CRYBB2P1, DNAAF9, C11orf71, CELSR3, CASP4, MTRFR, CMTR1, CLU, CMTR2, BTBD6, CSF1, CAGE1, TLE5, CSNK2A1, CDK12, CDHR4, ABHD4, ANKRD37, ANKRD27, CACYBP,
CACNB3, C1QTNF8, CMKLR1, ASTE1, ATF3, ATP5F1E, CCT5, ANP32A, CNTD1, ACVR2B, GON7, ANAPC2, AIMP1, CLPTM1L, MRNIP, BLOC1S3, CHPF, AGBL2, CARD6, ARHGAP5, CBX8, CHRNB3, ARL14EP, CDC25A, CCL2,
PAXX, CHRAC1, C6orf62, AXIN1, SPMIP3, ATF7IP, CDK2, ERG28, CASP7, CDKN3, BORCS7, ADD3, AUH, ATP5MG, BRD1, CGGBP1, CAV1, CUTA, CTSZ, AP2A1, ADCK1, CTSB, CCZ1B, CFAP20, CDK10,
CCND3, ATL2, ARSB, AMPD1, CHP1, BNIP3L, CHST3, CYB5D2, ARRDC1-AS1, CYP2R1, ATP6AP1, ABHD10, COQ4, BAP1, ARHGAP19-SLIT1, CTDP1, DARS1, BCL2L10, CPTP, C1QBP, ARL1, TEDC1, CTRB2, CDV3, CIRSR,
KYAT1, BCLAF1, C8orf76, CNPY4, ATP5F1D, ABT1, AARS2, C6orf120, C17orf75, DEMA1, B3GALNT2, LINC02913, ALDH1A1, AFAP1, ADCK5, BCL2L11, BLOC1S5-TXNDC5, ATP1B4, BIN1, ADAMTS2, ACO2, CDC7, AARSD1, BUB1B, CHRNA1,
ADAM15, CLCN4, CD2BP2, AURKB, COG8, ALAS1, API5, TMEM250, CYTH3, CENPP, CD58, CFAP298, CD47, AP5Z1, ANKRD17, AREL1, CORIN, CLTB, APPBP2, CALM3, CAMTA2, ABTB2, C17orf58, CSRNP2, CREBBP,
CCNA2, CPEB2, ANKRD33B, C19orf48P, ATG5, ADAMTS9-AS2, ACTA1, CLASP2, B9D1, CFAP210, ARPC3, CPNE3, BICD2, CRYL1, CSNK2A2, CAPZB, C2orf76, AACS, CFAP97D1, ANO10, ANKRD36, BBS4, AFAP1L1, CAPZA2, CACFD1,
CHMP1A, CARM1, ARHGAP17, C5orf24, WDCP, CENPO, AMER1, BNIP1, ARSK, CALM1, LINC02901, ARRDC2, ALG11, CHURC1-FNTB, YJU2B, COMMD8, ABHD12, ALDH6A1, CCNG1, AKAP10, ASB5, CNOT4, CCT2, CEP135, ANAPC1,
ARHGAP10, ARPC5L, ANGPTL1, ASXL2, C3orf38, APC, AGPAT5, BACH2, ADAMTS6, CLPP, CWF19L1, EMSY, COPA, COL11A1, QNG1, BRF2, C10orf95, TMEM267, CLDND1, CAST, CBX4, COA3, CCDC90B, CDC42BPA, CCDC110,
CYFIP1, ARFGEF1, BAZ2B, COX5A, ARFIP2, ATAD2B, BACC1, COQ7, CCDC66, APEH, CHST7, ALMS1, KICS2, CCDC9, CTDSP2, APBB3, ATP6V1D, ATG2A, CHST4, CASP3, CIDECP1, ACO1, ACAD9, BTAF1, ASF1B,
ARMCX5, C1orf216, CHD6, CDC25C, C1D, ADISSP, ATP6V1A, CTTNBP2NL, CHRNA9, CLINT1, CIAO1, ATG12, ABHD13, AMZ2, ARPC4-TTLL3, CRLF3, CCDC126, ATMIN, SAMTOR, ARHGAP23, C17orf100, ATP8B1, ACOT7, AKAP17A, AQP3,
CALCOCO1, BZW2, COQ2, BDKRB1, HIKESHI, ANKRD34A, CEP112, AP4E1, AGFG1, CYTH2, GET3, CDK2AP2, BLCAP, ACSL4, AAMP, ACYP1, CBY1, GPRASP3, AKR1B10, ATP6V0CP3, AADAT, AGK, CPSF6, ANKRD50, CEP89,
SNHG32, BRAT1, CDCA7L, CHMP2B, APTX, APBA1, ATP2A2, CDA, CENPF, CFL1, ACTN3, CKS2, CASC2, BCDIN3D, AK3, CUL5, ACSF3, FAAP100, CIRBP-AS1, C1orf52, ARHGAP4, CCDC12, ABHD6, CLDN15, C1S,
BAZ2A, ATG4A, CCDC61, C2CD3, ACBD3, CCNDBP1, CFAP300, CSPP1, CLTA, AKIRIN1, CEP41, C1R, CRYBG1, C8orf44-SGK3, CZIB, BTN3A2, ACAT1, ATXN7L3, CNOT7, ANKRD13D, ACTN1, CTR9, CCDC169, ANKRD40, AEBP2,
C11orf52, ATP6V1E1, BCAS4, COA6, CTNNB1, ARMC9, CAMTA1, ARMC1, C10orf67, ARFGAP2, BCOR, ATRIP, CAND2, LIAT1, EOLA1, ACVR1B, CIRBP, ABL1, ATP5IF1, CHM, AKAP1, AKAP7, ADPRS, ACTR2, CSF2RB,
BTN3A3, BYSL, CSTB, DNAAF19, ARNT, BRWD1-AS1, CHEK1, CAD, BEND7, C8orf33, FIRRM, COQ6, AP2B1, CDKN2D, CARS1, ATP11B, CNIH1, ATP7A, ACTG1, CEP164, CCNT2, AP5M1, CATSPERG, ADH5, ARRDC4,
CENPC, APLF, C22orf39, COPS4, CST3, STEEP1, C19orf47, BSDC1, CTPS2, B4GALT7, CCDC6, CACNA1S, CES2, COL27A1, ABCC4, ADNP, CABYR, ADSS1, BORCS7-ASMT, SPRING1, CEP152, CLYBL, DNAAF8, COBLL1, C1orf122,
BRCA2, ATXN10, ADRM1, AKAP9, BICD1, ATAD3A, CRBN, ARC, BCL9, CHAMP1, ARID1A, AKIP1, C12orf60, CCNJL, ADCY6, ASB16, CDIPT, CDK5RAP1, BIRC2, C7orf25, CSDE1, BOC, DAD1, CNOT3, DAPK2,
SGF29, BANP, CTF1, ADRA2C, CEP126, CHFR, ARL6, CPSF4, CACTIN, BNC1, CANX, COX6A2, CEP15, APOO, TRIR, ATP5MC3, AKR1C3, CRTC3, AIG1, CFAP57, CLCN7, ATPAF1, ACOT13, CXorf38, APIP,
CERS2, CRYAB, ABHD2, C11orf91, CD55, CCNT1, CEP95, CSNK1D, B3GALT6, CISD1, CMC4, COMMD3, ATXN1, CUL4A, ADGRE5, C1RL-AS1, BANF1, ACSL1, IFT38, CHST14, CEP97, ARHGEF26-AS1, B3GNT5, C8orf58, CHSY1,
BRMS1, CASKIN2, AIFM2, CKS1B, AIMP2, ANKRD28, CLDN2, CHD8, CD200, COMMD5, BBIP1, AP3M1, CMC2, CDCA4, YJU2, ARMC10, BCL7A, BCL2L2-PABPN1, ALDH18A1, CDK11A, CISD2, CD24, CLPTM1, CCDC102B, CHCHD3,
CCL24, CNNM2, CDK17, LINC03042, CLK4, POLR1G, CD99P1, ODAD3, HDHD5-AS1, CLCN5, CPLANE1, BABAM1, CRK, COG4, ANGEL2, ARHGAP42, CDC14B, ATG7, BUD13, CCDC9B, CCNYL1, ATP6V0E2, CLCN6, COASY, CCDC59,
C20orf144, C8orf48, ATXN2L, CFAP119, WASHC3, CCNF, C22orf23, FAM241A, ABCD3, ARMCX2, AP4S1, ADAT3, ADAMTS14, RMP64, ANXA7, CCDC159, AIDA, ART4, ARL8A, BASP1, BPGM, AR, BAD, LINC02817, ACER2,
BECN1, CLN8, C10orf71, ACTR8, BNIP2, CCZ1, CXXC1P1, CRH, CCDC122, COQ10B, CYP46A1, CRYZL1, CNRIP1, CEP290, CAMK2N1, CC2D1B, DEPP1, AMH, CPEB3, ARL5A, ARL2-SNX15, ATP5MGL, C4orf51, C1orf174, NDUFAF8,
CHURC1, COA8, ANXA2R, BCS1L, CCDC148, CRADD, ARL4D, XTBD1, CEBPZ, CIB1, BEST1, BRPF3, ILRUN, ABHD14A-ACY1, CDKN2B, CCDC51, CNOT10, CENPE, CRYM, C11ORF48, CACNA2D1, ATP5PF, BAZ1B, CRY1, CWC15,
BACH1, CTBS, ALDH9A1, BTBD1, ADCY9, ARHGDIA, BCAP31, ARL6IP6, GOLM2, CXCL2, BACE1, CDIP1, BBS10, ATF1, CAPN1, ANGEL1, GPAT4, BORA, COL25A1, CEP57L1, COX10, CEP19, ANKRD33, CFAP36, ABCA11P,
ATP6V1G1, ARPIN-AP3S2, CKLF-CMTM1, CHIC1, CHRNA5, C14orf119, ATG4D, ADNP2, CDC42EP2, ATAD1, ATG16L1, BOLA1, BTBD10, CHST11, CTSO, ASH1L, CANT1, CHPT1, CNTROB, BCL3, EOLA2, METTL26, CAPN10, ARMCX5-GPRASP2, CSNK1G1,
CHTF8, BAG1, ATP6V1F, CDC37, ABCD2, CCDC83, CREM, C8orf82, CLMP, CLNS1A, AP2S1, BTRC, C9orf43, ATP5MF, CHCHD6, ARL5B, CHRNB1, INTS15, BTN2A2, CARINH, ARV1, CA13, COLQ, AKIRIN2, CPSF3,
CCAR1, ACTR3B, ABCF3, CFAP69, ADAMTS4, ACVR1, CFAP206, CAP1, AKAP12, ANKS1A, CASC3, BFSP1, RBIS, AP3M2, ARMCX3, CFAP418, ATP5MC1, CLIC4, COG3, B3GAT3, APOC1P1, CENPT, AKT2, AMPD2, FAAP20,
B4GALT2, CYB5D1, MICOS13, CARD9, AP1S2, CRCP, CLHC1, AKT1S1, C2orf68, CHST15, VPS35L, C3orf62, CPSF2, AKR1C2, CASD1, CROCC, BBX, APEX1, CCND2, UTP4, BDH2, AKT1, ADPGK, ARPC2, DACT3,
CLPB, UQCC6, CAPZA1, CFAP20DC, ALS2, CDH2, ATG16L2, ALG14, CLDN25, CBLB, ADSS2, TCIM, CHRND, COLGALT2, CD109, C9orf163, BCAS3, B3GALNT1, AFF1, BIRC5, BRAF, C9orf78, APH1A, CDC34, CFAP410,
COX20, BTN3A1, CHLSN, B3GALT2, COX7B, COMMD1, AHCYL1, ACBD4, CEMP1, COX7A2, ASPHD1, CHCHD4, ALDH1L2, SPOUT1, AASS, AICDA, ARFGEF2, CCDC82, CORO7, BRD7, CCDC71, AFF4, CENPS-CORT, AKAP8L, BFAR,
CEP70, CFH, ARCN1, CCDC186, RNF32-DT, ACBD6, ARHGAP31, AFMID, MCUB, CDC45, AARS1, ALDH1B1, CREB1, CTC1, CCDC25, DAB2, CRTAP, ANKRA2, ARIH2, CLRN1-AS1, IFTAP, ANK2, CDKN2B-AS1, ABCC2, ADAMTS10,
CCDC124, CFAP61, BCL10, C2orf42, CNPY3, CITED2, CPA4, DAP3, CTHRC1, CLCN3, CORO2A, C1QTNF6
